# response to heat

Organism: Bos taurus
Source: Gene Ontology annotations
Aspect: biological process
Evidence codes: IBA biological aspect of ancestor; IDA direct assay; IEA electronic annotation; ISS sequence or structural similarity

Any process that results in a change in state or activity of a cell or an organism (in terms of movement, secretion, enzyme production, gene expression, etc.) as a result of a heat stimulus, a temperature stimulus above the optimal temperature for that organism.

Genes annotated directly (3):
- CSN2 (casein beta): involved in, IDA (occurs in milk) PMID:19563620
- INS (insulin): involved in, IDA (happens during lactation) PMID:9734870
- PLG (plasminogen): involved in, IDA (occurs in milk) PMID:19563620

Genes annotated directly: involved in, IBA (4):
HSPB1, HSPB6, CRYAB, CRYAA

Genes annotated directly: involved in, IEA (12):
- DNAJA4 (DnaJ heat shock protein family (Hsp40) member A4)
- NMI (N-myc and STAT interactor)
- DNAJA3 (DnaJ heat shock protein family (Hsp40) member A3)
- NOS1 (nitric oxide synthase 1)
- IGF1 (insulin like growth factor 1)
- MTOR (mechanistic target of rapamycin kinase)
- DNAJA2 (DnaJ heat shock protein family (Hsp40) member A2)
- SCN11A (sodium voltage-gated channel alpha subunit 11)
- EIF2B5 (eukaryotic translation initiation factor 2B subunit epsilon)
- AKT1 (AKT serine/threonine kinase 1)
- DNAJA1 (DnaJ heat shock protein family (Hsp40) member A1)
- TRPM2 (transient receptor potential cation channel subfamily M member 2)

Genes annotated directly: involved in, ISS (5):
- CKM (creatine kinase, M-type)
- HSP90AA1 (heat shock protein 90 alpha family class A member 1)
- HSPA2 (heat shock protein family A (Hsp70) member 2)
- PSIP1 (PC4 and SFRS1 interacting protein 1)
- SOD1 (superoxide dismutase 1)

Further genes annotated to more specific terms (27):
ANO1 BAG3 CLPB DAXX DHX36 DNAJB1 FGF1 G3N2V5 HIKESHI HMOX1 HSBP1 HSBP1L1 HSF1 HSP90AB1 HSPA6 IER5 IL1A NUP160 PRKACA RBBP7 SLU7 SUMO1 TCIM TPR TRPV1
VCP YWHAE

Identifier: GO:0009408
Parent terms: is a response to stress; is a response to temperature stimulus
Child terms with annotated genes: heat acclimation (3); cellular response to heat (30)
